Organism: Rattus norvegicus
Source: Rat Genome Database disease ontology annotations
Evidence codes: ISO sequence orthology; ISS sequence or structural similarity

Genes annotated directly (5):
- Egf (epidermal growth factor): ISO PMID:24119107
- Hnrnpa1 (heterogeneous nuclear ribonucleoprotein A1): ISO from CTD; ISO from ClinVar PMID:23455423
- Hnrnpa2b1 (heterogeneous nuclear ribonucleoprotein A2/B1): ISO from CTD; ISO PMID:23455423
- Tnf (tumor necrosis factor): ISO PMID:24119107
- Vcp (valosin-containing protein): ISO from ClinVar PMID:15034582; ISO from CTD PMID:25884947; ISS from MouseDO

Further genes annotated to more specific terms (1):
Anxa11

Disease: inclusion body myopathy with Paget disease of bone and frontotemporal dementia
A syndrome that is characterized by progressive proximal muscle weakness, steolytic bone lesions consistent with Paget disease, and frontotemporal dementia and has material basis in mutation in the valosin containing protein.
Identifier: DOID:0050881
Synonyms: IBMPFD; INCLUSION BODY MYOPATHY WITH EARLY-ONSET PAGET DISEASE AND FRONTOTEMPORAL DEMENTIA; inclusion body myopathy with early-onset Paget disease of bone and-or frontotemporal dementia; inclusion body myopathy with Paget's disease of bone and frontotemporal dementia; Inclusion Body Myopathy with Paget Disease of Bone and-or Frontotemporal Dementia; Lower Motor Neuron Degeneration With Paget-Like Bone Disease
Parent terms: is a limb-girdle muscular dystrophy; is a syndrome; is a inclusion body myositis; is a Paget disease of bone; is a frontotemporal dementia
Child terms with annotated genes: inclusion body myopathy and brain white matter abnormalities (1); inclusion body myopathy with early-onset Paget disease of bone with or without frontotemporal dementia 2 (1); inclusion body myopathy with early-onset Paget disease of bone with or without frontotemporal dementia 1 (1); inclusion body myopathy with early-onset Paget disease of bone with or without frontotemporal dementia 3 (1)
